Organism: Xenopus tropicalis
Source: Gene Ontology annotations
Aspect: molecular function
Evidence codes: IBA biological aspect of ancestor

Genes annotated directly (1):
- scd (stearoyl-CoA desaturase (delta-9-desaturase)): enables, IBA

GO term: palmitoyl-CoA 9-desaturase activity
Catalysis of the reaction: hexadecanoyl-CoA + 2 Fe(II)-[cytochrome b5] + O2 + 2 H(+) = (9Z)-hexadecenoyl-CoA + 2 Fe(III)-[cytochrome b5] + 2 H2O.
Identifier: GO:0032896
Synonyms: palmitoyl-CoA delta9-desaturase activity
Parent terms: is a acyl-CoA desaturase activity
